Organism: Aspergillus nidulans FGSC A4
Source: Gene Ontology annotations
Aspect: molecular function
Evidence codes: IBA biological aspect of ancestor; IEA electronic annotation

Genes annotated directly (2):
- ANIA_01913: enables, IBA; IEA
- ANIA_00428 (putative lysyl-tRNA synthetase): enables, IBA; IEA

GO term: lysine-tRNA ligase activity
Catalysis of the reaction: ATP + L-lysine + tRNA(Lys) = AMP + diphosphate + L-lysyl-tRNA(Lys).
Identifier: GO:0004824
Synonyms: lysyl-tRNA synthetase activity
Parent terms: is a aminoacyl-tRNA ligase activity
